Organism: Danio rerio
Source: FishEnrichr library GO Biological Process 2018
Set type: genes annotated to a Gene Ontology biological process

Genes (34):
apc, cdx1b, cxcr4a, dlx3b, dlx4b, e2f7, e2f8, ezrb, foxi3a, gmnc, hand2, hsf4, inpp5e, mecom, mib1, npas4l, nr5a2, pck1, pck2, pitx3, psmd6, pth1a, raraa, rarab, rarga,
rargb, rdh1, rtn4a, svep1, tcf21, tdrd7a, tdrd7b, thbs3a, wwtr1

Set: epithelial cell differentiation (GO:0030855)
